intrinsic apoptotic signaling pathway in response to DNA damage (GO:0008630)
Gallus gallus, miEAA, GO Annotations indirect mature

microRNAs (1):
- gga-miR-16-5p
